microRNA set: negative regulation of blood coagulation (GO:0030195)
Species: Homo sapiens
Database: miEAA, GO Annotations indirect mature

microRNAs (189):
hsa-let-7b-5p, hsa-miR-1294, hsa-miR-519d-3p, hsa-miR-1298-5p, hsa-miR-4708-5p, hsa-miR-3666, hsa-miR-17-5p, hsa-miR-10a-5p, hsa-miR-3145-5p, hsa-miR-372-3p, hsa-miR-520a-3p, hsa-miR-3689d, hsa-miR-132-3p, hsa-miR-6132, hsa-miR-4283, hsa-miR-125a-3p, hsa-miR-764, hsa-miR-202-3p, hsa-miR-186-3p, hsa-miR-507, hsa-miR-4458, hsa-miR-20a-5p, hsa-miR-128-3p, hsa-miR-155-5p, hsa-miR-30b-5p,
hsa-miR-486-5p, hsa-miR-520d-3p, hsa-miR-192-5p, hsa-miR-520c-3p, hsa-miR-4763-3p, hsa-miR-542-3p, hsa-miR-4725-5p, hsa-miR-4500, hsa-miR-3680-3p, hsa-miR-433-3p, hsa-miR-766-3p, hsa-miR-664a-3p, hsa-miR-6831-5p, hsa-miR-494-3p, hsa-miR-4443, hsa-miR-30e-5p, hsa-miR-3977, hsa-miR-145-5p, hsa-miR-661, hsa-miR-2115-5p, hsa-miR-30d-5p, hsa-miR-30a-5p, hsa-miR-4745-5p, hsa-miR-6817-5p, hsa-miR-5699-3p,
hsa-miR-520b-3p, hsa-miR-335-5p, hsa-miR-655-5p, hsa-miR-92a-3p, hsa-miR-520h, hsa-miR-4797-5p, hsa-let-7f-5p, hsa-miR-4489, hsa-miR-4430, hsa-miR-302d-3p, hsa-miR-526b-3p, hsa-miR-224-5p, hsa-miR-450b-5p, hsa-miR-33a-5p, hsa-miR-4701-3p, hsa-miR-670-3p, hsa-miR-377-5p, hsa-miR-6736-5p, hsa-miR-377-3p, hsa-miR-302b-3p, hsa-miR-199a-5p, hsa-miR-302c-3p, hsa-miR-10b-5p, hsa-miR-3649, hsa-miR-653-5p,
hsa-miR-6088, hsa-miR-4699-5p, hsa-miR-6829-3p, hsa-miR-6879-5p, hsa-miR-30c-5p, hsa-miR-557, hsa-miR-4769-3p, hsa-miR-648, hsa-miR-6086, hsa-miR-6074, hsa-miR-99a-5p, hsa-miR-4498, hsa-miR-215-5p, hsa-miR-98-5p, hsa-miR-1262, hsa-miR-520e-3p, hsa-miR-33b-5p, hsa-miR-138-5p, hsa-miR-130b-3p, hsa-miR-6738-3p, hsa-miR-5001-5p, hsa-miR-199a-3p, hsa-miR-7843-5p, hsa-miR-20b-5p, hsa-miR-6821-3p,
hsa-miR-24-3p, hsa-miR-150-5p, hsa-miR-3529-5p, hsa-miR-3127-5p, hsa-miR-6791-3p, hsa-miR-4727-5p, hsa-miR-519d-5p, hsa-miR-6800-5p, hsa-miR-524-5p, hsa-miR-302a-3p, hsa-miR-6790-3p, hsa-let-7a-5p, hsa-miR-30e-3p, hsa-miR-373-3p, hsa-miR-8060, hsa-miR-6720-5p, hsa-miR-106a-5p, hsa-miR-454-3p, hsa-miR-6512-3p, hsa-miR-512-3p, hsa-miR-4295, hsa-miR-1233-3p, hsa-miR-1-3p, hsa-miR-4710, hsa-miR-27a-3p,
hsa-miR-143-3p, hsa-miR-6849-3p, hsa-miR-125a-5p, hsa-miR-7154-5p, hsa-miR-301a-3p, hsa-miR-185-3p, hsa-miR-3934-5p, hsa-miR-6077, hsa-miR-1908-5p, hsa-miR-4436b-3p, hsa-miR-578, hsa-miR-339-5p, hsa-miR-6778-3p, hsa-miR-432-5p, hsa-miR-4648, hsa-miR-6836-5p, hsa-miR-19b-2-5p, hsa-let-7d-5p, hsa-miR-6776-5p, hsa-miR-26b-5p, hsa-miR-1207-5p, hsa-miR-124-3p, hsa-miR-4481, hsa-miR-302e, hsa-miR-19a-5p,
hsa-miR-5001-3p, hsa-miR-6836-3p, hsa-miR-6807-5p, hsa-miR-103a-2-5p, hsa-miR-301b-3p, hsa-miR-1225-3p, hsa-miR-6515-5p, hsa-miR-379-5p, hsa-miR-3652, hsa-miR-7-5p, hsa-miR-6851-5p, hsa-miR-4492, hsa-let-7c-5p, hsa-miR-19b-1-5p, hsa-miR-520d-5p, hsa-miR-93-5p, hsa-miR-6742-3p, hsa-miR-759, hsa-miR-4632-5p, hsa-let-7e-5p, hsa-miR-640, hsa-miR-9-5p, hsa-miR-1279, hsa-miR-130a-3p, hsa-miR-16-5p,
hsa-miR-520g-3p, hsa-miR-3927-3p, hsa-miR-148a-3p, hsa-let-7i-5p, hsa-miR-4421, hsa-miR-4770, hsa-miR-378a-5p, hsa-miR-6882-5p, hsa-miR-106b-5p, hsa-miR-204-5p, hsa-miR-6735-5p, hsa-let-7g-5p, hsa-miR-4328, hsa-miR-762
